microRNA set: GO0000722 telomere maintenance via recombination
Species: Homo sapiens
Database: miEAA, miRWalk GO mature

microRNAs (41):
- hsa-let-7b-5p
- hsa-miR-744-5p
- hsa-miR-31-5p
- hsa-miR-125b-5p
- hsa-miR-215-5p
- hsa-miR-146a-5p
- hsa-miR-339-5p
- hsa-miR-20a-5p
- hsa-miR-18a-5p
- hsa-miR-1301-3p
- hsa-miR-324-3p
- hsa-miR-130b-3p
- hsa-miR-124-3p
- hsa-miR-484
- hsa-miR-15a-5p
- hsa-miR-324-5p
- hsa-miR-192-5p
- hsa-miR-1229-3p
- hsa-miR-335-5p
- hsa-miR-24-3p
- hsa-miR-186-5p
- hsa-miR-26b-5p
- hsa-miR-130b-5p
- hsa-miR-16-5p
- hsa-miR-1226-3p
- hsa-miR-92a-3p
- hsa-let-7e-5p
- hsa-miR-197-3p
- hsa-miR-149-5p
- hsa-miR-615-3p
- hsa-miR-29a-3p
- hsa-miR-93-5p
- hsa-miR-222-3p
- hsa-miR-103a-3p
- hsa-miR-30a-5p
- hsa-miR-183-5p
- hsa-miR-193b-3p
- hsa-miR-196a-5p
- hsa-miR-34a-5p
- hsa-miR-1-3p
- hsa-miR-19b-3p
